GO term: large conductance calcium-activated potassium channel activity
Species: Sus scrofa
Database: Gene Ontology annotations
Description: Enables the transmembrane transfer of potassium by a channel with a unit conductance of 100 to 220 picoSiemens that opens in response to stimulus by concerted actions of internal calcium ions and membrane potential. Large conductance calcium-activated potassium channels are less sensitive to calcium than are small or intermediate conductance calcium-activated potassium channels. Transport by a channel involves catalysis of facilitated diffusion of a solute (by an energy-independent process) involving passage through a transmembrane aqueous pore or channel, without evidence for a carrier-mediated mechanism.
Identifier: GO:0060072
Synonyms: BK calcium-activated potassium channel activity; BK KCa channel activity; large conductance KCa channel activity
Parent terms: is a calcium-activated potassium channel activity
Aspect: molecular function
Evidence codes: IBA biological aspect of ancestor

Genes annotated directly (1):
- KCNMA1 (potassium calcium-activated channel subfamily M alpha 1): enables, IBA

Shown not to apply (1):
- KCNU1 (potassium calcium-activated channel subfamily U member 1): enables, IBA
